Compound: hydralazine
Species: Homo sapiens
Database: DSigDB
Evidence: approved drug, PubChem bioassay activity

Targets (11):
- ATAD5 (ATPase family AAA domain containing 5): Potency 0.8196 uM
- CYP1A2 (cytochrome P450 family 1 subfamily A member 2)
- CYP2C19 (cytochrome P450 family 2 subfamily C member 19)
- CYP2C9 (cytochrome P450 family 2 subfamily C member 9)
- CYP2D6 (cytochrome P450 family 2 subfamily D member 6 (gene/pseudogene))
- CYP3A4 (cytochrome P450 family 3 subfamily A member 4)
- NPC1 (NPC intracellular cholesterol transporter 1): Potency 2.5929 uM
- PKM (pyruvate kinase M1/2): Potency 7.9433 uM
- RAB9A (RAB9A, member RAS oncogene family): Potency 2.3109 uM
- SMN2 (survival of motor neuron 2, centromeric): Potency 3.9811 uM
- THPO (thrombopoietin): Potency 0.0398 uM
